Compound: BENZENE-1,2-DIAMINE
Species: Homo sapiens
Database: DGIdb

Targets (4):
- SMN1 (survival of motor neuron 1, telomeric): DTC
- SMN2 (survival of motor neuron 2, centromeric): DTC
- NFE2L2 (NFE2 like bZIP transcription factor 2): DTC
- AHR (aryl hydrocarbon receptor): DTC
